Organism: Xenopus tropicalis
Source: Gene Ontology annotations
Aspect: molecular function
Evidence codes: IBA biological aspect of ancestor; IEA electronic annotation

Genes annotated directly (5):
- slc28a1 (solute carrier family 28 member 1): enables, IEA
- slc28a3: enables, IEA
- slc29a1 (solute carrier family 29 member 1 (Augustine blood group)): enables, IEA; IBA
- slc29a2: enables, IEA; IBA
- slc29a3: enables, IEA; IBA

Further genes annotated to more specific terms (1):
slc25a26

GO term: nucleoside transmembrane transporter activity
Enables the transfer of a nucleoside, a nucleobase linked to either beta-D-ribofuranose (ribonucleoside) or 2-deoxy-beta-D-ribofuranose, (a deoxyribonucleotide) from one side of a membrane to the other.
Identifier: GO:0005337
Parent terms: is a nucleobase-containing compound transmembrane transporter activity; is a carbohydrate derivative transmembrane transporter activity
Child terms with annotated genes: nucleoside:sodium symporter activity (2); purine nucleoside transmembrane transporter activity (1); pyrimidine nucleoside transmembrane transporter activity (3)
